Organism: Homo sapiens
Source: miEAA, miRWalk GO mature

microRNAs (36):
hsa-miR-148a-3p hsa-miR-1-3p hsa-miR-103a-3p hsa-miR-122-5p hsa-miR-218-5p hsa-miR-181a-5p hsa-miR-148b-3p hsa-miR-324-5p hsa-miR-615-3p hsa-miR-324-3p hsa-miR-101-3p hsa-miR-92a-3p hsa-miR-93-5p hsa-miR-9-5p hsa-miR-222-3p hsa-miR-124-3p hsa-miR-21-5p hsa-miR-378a-3p hsa-miR-183-5p hsa-miR-15b-5p hsa-let-7e-5p hsa-let-7b-5p hsa-miR-421 hsa-miR-26b-5p hsa-miR-296-3p
hsa-miR-335-5p hsa-miR-744-3p hsa-miR-320a-3p hsa-miR-221-3p hsa-miR-24-3p hsa-miR-423-3p hsa-miR-152-3p hsa-miR-484 hsa-miR-16-5p hsa-miR-132-3p hsa-miR-10a-5p

microRNA set: GO0030670 phagocytic vesicle membrane
